GO term: negative regulation of cell proliferation involved in contact inhibition
Species: Mus musculus
Database: Gene Ontology annotations
Description: Any process that stops, prevents or reduces the rate or extent of cell proliferation in response to cell density.
Identifier: GO:0060244
Parent terms: is a negative regulation of cell population proliferation; part of contact inhibition
Aspect: biological process
Evidence codes: IDA direct assay; IGI genetic interaction; ISO sequence orthology; ISS sequence or structural similarity

Genes annotated directly (4):
- Pak1 (p21 (RAC1) activated kinase 1): involved in, ISS; ISO
- Dach1 (dachshund family transcription factor 1): acts upstream of or within, IGI with Jun PMID:17182846
- Srpx (sushi-repeat-containing protein): acts upstream of or within, IDA PMID:12049817
- Fap (fibroblast activation protein): involved in, IDA PMID:15133496
